Organism: Homo sapiens
Source: miEAA, NPInter precursor

microRNAs (2):
- hsa-mir-1301
- hsa-mir-421

microRNA set: INPP4A
